Organism: Homo sapiens
Source: Harmonizome dataset GO Biological Process Annotations 2015
Set type: biological process

Genes (105):
- PPEF1 (protein phosphatase with EF-hand domain 1)
- PLB1 (phospholipase B1)
- PLEKHB1 (pleckstrin homology domain containing B1)
- BCO2 (beta-carotene oxygenase 2)
- APOC3 (apolipoprotein C3)
- RGS9BP (regulator of G protein signaling 9 binding protein)
- RBP1 (retinol binding protein 1)
- LRP1 (LDL receptor related protein 1)
- PDE6G (phosphodiesterase 6G)
- RLBP1 (retinaldehyde binding protein 1)
- SAG (S-antigen visual arrestin)
- CNGA1 (cyclic nucleotide gated channel subunit alpha 1)
- LDLR (low density lipoprotein receptor)
- TRPC3 (transient receptor potential cation channel subfamily C member 3)
- GNAT1 (G protein subunit alpha transducin 1)
- OPN1SW (opsin 1, short wave sensitive)
- RHO (rhodopsin)
- CNGA2 (cyclic nucleotide gated channel subunit alpha 2)
- APOB (apolipoprotein B)
- CNGA3 (cyclic nucleotide gated channel subunit alpha 3)
- GNAT2 (G protein subunit alpha transducin 2)
- AKR1C3 (aldo-keto reductase family 1 member C3)
- APOA2 (apolipoprotein A2)
- GNB1 (G protein subunit beta 1)
- PDC (phosducin)
- TULP1 (TUB like protein 1)
- CNGB1 (cyclic nucleotide gated channel subunit beta 1)
- GUCY2D (guanylate cyclase 2D, retinal)
- HSPG2 (heparan sulfate proteoglycan 2)
- GNGT2 (G protein subunit gamma transducin 2)
- AKR1B10 (aldo-keto reductase family 1 member B10)
- GUCY2F (guanylate cyclase 2F, retinal)
- TTR (transthyretin)
- SDC4 (syndecan 4)
- BCO1 (beta-carotene oxygenase 1)
- SDC3 (syndecan 3)
- RDH8 (retinol dehydrogenase 8)
- NMT1 (N-myristoyltransferase 1)
- GUCA1C (guanylate cyclase activator 1C)
- SDC2 (syndecan 2)
- METAP1 (methionyl aminopeptidase 1)
- TUB (TUB bipartite transcription factor)
- CNGB3 (cyclic nucleotide gated channel subunit beta 3)
- OPN3 (opsin 3)
- LRP2 (LDL receptor related protein 2)
- NR2E3 (nuclear receptor subfamily 2 group E member 3)
- FNTA (farnesyltransferase, CAAX box, subunit alpha)
- RGR (retinal G protein coupled receptor)
- GNGT1 (G protein subunit gamma transducin 1)
- ABCA4 (ATP binding cassette subfamily A member 4)
- CLPS (colipase)
- RDH10 (retinol dehydrogenase 10)
- NMT2 (N-myristoyltransferase 2)
- RPE65 (retinoid isomerohydrolase RPE65)
- RGS9 (regulator of G protein signaling 9)
- GUCA1B (guanylate cyclase activator 1B)
- OPN5 (opsin 5)
- AGRN (agrin)
- ASIC2 (acid sensing ion channel subunit 2)
- CNGA4 (cyclic nucleotide gated channel subunit alpha 4)
- METAP2 (methionyl aminopeptidase 2)
- APOA1 (apolipoprotein A1)
- APOE (apolipoprotein E)
- SDC1 (syndecan 1)
- DHRS3 (dehydrogenase/reductase 3)
- PNLIP (pancreatic lipase)
- RP1 (RP1 axonemal microtubule associated)
- AKR1C4 (aldo-keto reductase family 1 member C4)
- STRA6 (signaling receptor and transporter of retinol STRA6)
- LRP8 (LDL receptor related protein 8)
- AIPL1 (AIP like 1 HSP90 co-chaperone)
- PDE6C (phosphodiesterase 6C)
- RDH11 (retinol dehydrogenase 11)
- GPC5 (glypican 5)
- CABP4 (calcium binding protein 4)
- GPC1 (glypican 1)
- GPC3 (glypican 3)
- SLC24A1 (solute carrier family 24 member 1)
- GPC4 (glypican 4)
- PRKCQ (protein kinase C theta)
- GPC2 (glypican 2)
- GUCA1A (guanylate cyclase activator 1A)
- NAPEPLD (N-acyl phosphatidylethanolamine phospholipase D)
- GRK1 (G protein-coupled receptor kinase 1)
- RDH12 (retinol dehydrogenase 12)
- GPC6 (glypican 6)
- RBP4 (retinol binding protein 4)
- RCVRN (recoverin)
- GNB5 (G protein subunit beta 5)
- LRAT (lecithin retinol acyltransferase)
- RBP3 (retinol binding protein 3)
- PDE6B (phosphodiesterase 6B)
- RRH (retinal pigment epithelium-derived rhodopsin homolog)
- UNC119 (unc-119 lipid binding chaperone)
- RDH5 (retinol dehydrogenase 5)
- ARRB1 (arrestin beta 1)
- PDE6A (phosphodiesterase 6A)
- CDS1 (CDP-diacylglycerol synthase 1)
- PITPNM1 (phosphatidylinositol transfer protein membrane associated 1)
- RBP2 (retinol binding protein 2)
- APOC2 (apolipoprotein C2)
- OPN4 (opsin 4)
- AKR1C1 (aldo-keto reductase family 1 member C1)
- LPL (lipoprotein lipase)
- PRKCA (protein kinase C alpha)

Gene set: phototransduction
The sequence of reactions within a cell required to convert absorbed photons into a molecular signal. (Gene Ontology, GO_0007602)
Link: http://amigo.geneontology.org/amigo/term/GO:0007602
